Organism: Homo sapiens
Source: Gene Ontology annotations
Aspect: biological process
Evidence codes: IBA biological aspect of ancestor; IDA direct assay; IEA electronic annotation; IMP mutant phenotype; ISS sequence or structural similarity

Genes annotated directly (9):
- CCL3 (C-C motif chemokine ligand 3): involved in, IDA PMID:19523456
- CCR5 (C-C motif chemokine receptor 5): involved in, IDA PMID:19523456
- NOL3 (nucleolar protein 3): involved in, IDA PMID:15509781
- RYR1 (ryanodine receptor 1): involved in, ISS; IBA; IEA
- RYR2 (ryanodine receptor 2): involved in, IMP PMID:12919952; IDA PMID:27733687; IDA PMID:33536282; ISS (occurs in cardiac muscle cell); 2 more
- RYR3 (ryanodine receptor 3): involved in, IBA
- TMEM38A (transmembrane protein 38A): involved in, IBA
- TMEM38B (transmembrane protein 38B): involved in, IBA
- TRDN (triadin): involved in, ISS; IBA

GO term: release of sequestered calcium ion into cytosol by sarcoplasmic reticulum
The process in which the release of sequestered calcium ion by sarcoplasmic reticulum into cytosol occurs via calcium release channels.
Identifier: GO:0014808
Parent terms: is a sarcoplasmic reticulum calcium ion transport; is a release of sequestered calcium ion into cytosol by endoplasmic reticulum
